Organism: Homo sapiens
Source: Alliance of Genome Resources disease annotations
Evidence codes: IAGP association of genotype and phenotype

Associated genes (1):
- FBXO22 (F-box protein 22): implicated, IAGP

Disease: Tayoun-Maawali syndrome
A syndrome characterized by growth restriction, neurodevelopmental delay, and craniofacial abnormalities that has material basis in homozygous mutation in the FBXO22 gene on chromosome 15q24.
Identifier: DOID:0070826
Synonyms: TYMAS
Parent terms: is a autosomal recessive disease; is a syndrome; is a Neurodevelopmental Disorders; is a Growth Disorders; is a Craniofacial Abnormalities
